Organism: Homo sapiens
Source: KEA3, PhosphoSitePlus 2021 library
Content: substrates from PhosphoSitePlus

Substrates (2):
- BLM (BLM RecQ like helicase)
- CDC25A (cell division cycle 25A)

Kinase: NEK11 (NIMA related kinase 11)
